Disease: X-linked chondrodysplasia punctata 2
Species: Homo sapiens
Database: GenCC gene-disease validity submissions
Identifier: MONDO:0020603

Genes (1):
- EBP (EBP cholestenol delta-isomerase): strong (x-linked, Labcorp Genetics (formerly Invitae)) PMID:10391218 PMID:10942423; supportive (x-linked, Orphanet) PMID:21634086; definitive (x-linked, G2P) PMID:10391218 PMID:10391219; strong (x-linked, PanelApp Australia) PMID:10391218 PMID:10391219
